nucleoside monophosphate kinase activity
Bos taurus, Gene Ontology annotations

Catalysis of the reaction: a ribonucleoside 5'-phosphate + ATP = a ribonucleoside 5'-diphosphate + ADP.

Identifier: GO:0050145
Synonyms: nucleoside-phosphate kinase activity
Parent terms: is a phosphotransferase activity, phosphate group as acceptor; is a nucleobase-containing compound kinase activity
Child terms with annotated genes: AMP kinase activity (8); GMP kinase activity (1); UMP kinase activity (3); CMP kinase activity (2)
Aspect: molecular function
Evidence codes: IEA electronic annotation; ISS sequence or structural similarity

Genes annotated directly (5):
- AK4 (adenylate kinase 4): enables, IEA; ISS
- CMPK1 (cytidine/uridine monophosphate kinase 1): enables, IEA
- GUK1 (guanylate kinase 1): enables, IEA
- AK1 (adenylate kinase 1): enables, IEA; ISS
- AK9 (adenylate kinase 9): enables, IEA

Further genes annotated to more specific terms (7):
AK2, AK3, AK5, AK6, AK7, AK8, CMPK2
